# resistance to chemicals: increased (nitric oxide)

Organism: Nakaseomyces glabratus CBS 138
Source: Candida Genome Database phenotype annotations

Genes whose perturbation gives this phenotype (1):
- YAP7 (bZIP transcription factor): null, haploid, classical genetics PMID:25732006

Parent terms: is a resistance to chemicals: increased
